NUP116
Saccharomyces cerevisiae, YeastEnrichr library PPI Hubs BioGRID 2018

Set type: interaction partners of the named gene

Genes (124):
AFG2 AIM4 ARX1 ASM4 BMS1 BUD20 CAD1 CCR4 CDC31 CEX1 CIC1 CLB2 CLB3 COX20 CRM1 CTR9 DCP1 ETT1 EXP1 GCN5 GLE1 GLE2 HAS1 HEK2 HRP1
HSP104 ISW1 IVY1 KAP104 KAP120 KAP122 KAP123 KAP95 KPNB1 KRR1 LTV1 MDV1 MEX67 MLP1 MLP2 MSN5 MTR10 MTR2 NAM7 NDC1 NIC96 NIS1 NOC2 NOC4 NOG1
NOG2 NOP14 NOP53 NOP7 NOP8 NPL3 NSA2 NSP1 NUG1 NUP1 NUP100 NUP116 NUP120 NUP133 NUP145 NUP157 NUP159 NUP170 NUP188 NUP192 NUP2 NUP42 NUP49 NUP53 NUP57
NUP60 NUP82 NUP84 NUP85 NXF1 OLA1 PAB1 PEX19 PNO1 POM152 POM34 PSE1 PUF2 REA1 RMT2 RNA1 RRB1 RRP12 RRP17 RSC1 RTP1 RVB1 SAC3 SAM50 SBP1
SEC13 SEC23 SEH1 SER3 SGM1 SHY1 SNU13 SPO74 SPT7 SRP1 SSA1 SSA2 SSB2 SXM1 TEL2 TMA46 TPA1 UBP8 UTP8 YAP1 YBR137W YHS7 YOR289W YRB2
